MAPK6 (mitogen-activated protein kinase 6)
Homo sapiens, KEA3, STRING.bind library

Content: physical partners from STRING

Interacting proteins (37):
- MAP2K3 (mitogen-activated protein kinase kinase 3)
- MAPKAPK2 (MAPK activated protein kinase 2)
- EGLN3 (egl-9 family hypoxia inducible factor 3)
- SDK2 (sidekick cell adhesion molecule 2)
- MAP2K5 (mitogen-activated protein kinase kinase 5)
- LRRK1 (leucine rich repeat kinase 1)
- KALRN (kalirin RhoGEF kinase)
- CDK12 (cyclin dependent kinase 12)
- EIF2S3 (eukaryotic translation initiation factor 2 subunit gamma)
- HERC2 (HECT and RLD domain containing E3 ubiquitin protein ligase 2)
- MAP2K6 (mitogen-activated protein kinase kinase 6)
- LAMTOR2 (late endosomal/lysosomal adaptor, MAPK and MTOR activator 2)
- CCND3 (cyclin D3)
- MEF2B (myocyte enhancer factor 2B)
- MEF2C (myocyte enhancer factor 2C)
- CCND2 (cyclin D2)
- LRRK2 (leucine rich repeat kinase 2)
- MAP2K1 (mitogen-activated protein kinase kinase 1)
- A2M (alpha-2-macroglobulin)
- SEPTIN7 (septin 7)
- PTPDC1 (protein tyrosine phosphatase domain containing 1)
- A1BG-AS1 (A1BG antisense RNA 1)
- DUSP23 (dual specificity phosphatase 23)
- CDKN3 (cyclin dependent kinase inhibitor 3)
- MEF2A (myocyte enhancer factor 2A)
- NEURL4 (neuralized E3 ubiquitin protein ligase 4)
- MAP2K2 (mitogen-activated protein kinase kinase 2)
- CDK13 (cyclin dependent kinase 13)
- SPEG (striated muscle enriched protein kinase)
- CDC14B (cell division cycle 14B)
- PSMA7 (proteasome 20S subunit alpha 7)
- TRIO (trio Rho guanine nucleotide exchange factor)
- MAPKAPK5 (MAPK activated protein kinase 5)
- OBSCN (obscurin, cytoskeletal calmodulin and titin-interacting RhoGEF)
- MAPKAPK3 (MAPK activated protein kinase 3)
- MEF2D (myocyte enhancer factor 2D)
- CDC14A (cell division cycle 14A)
